# TBX15 (T-box transcription factor 15)

Organism: Homo sapiens
Source: ChEA3 tissue library, muscle
Content: genes co-expressed with the factor in samples of this tissue

Co-expressed genes (300):
MYOT, FBXO40, MYPN, TXLNB, PRKCQ, USP13, MYOM2, ATP1A2, CASQ1, PPP2R3A, FHL1, LMOD2, CACNA1S, NRAP, FEM1A, NEU3, DCAF6, LRRC2, LMOD3, PCBD2, MYOZ1, CIPC, RNF144B, ASB14, MYBPC1,
AMPD1, SRL, FAF1, KBTBD12, ASB11, PFKM, CLCN4, TPM3, CEP85, KAT2B, ZNF41, KLHL31, PLA2G4C, ADCY2, EPM2A, FSD2, CAMK2G, SGCG, TRDN, PRKN, GPD1L, NDUFS1, ASB8, COQ8A, DGLUCY,
GPHN, PYGM, EXOC6, APOBEC2, CUL4A, RPL3L, ZFP3, DTNA, PKIA, LIMCH1, KIF1B, TAPT1, SFMBT1, RBFOX1, ZYG11B, SETD3, FXR1, CAMK2A, KPNA4, WI2-1896O14.1, RPUSD4, TMCC1, LRRC39, C1orf21, PPARA,
PPP1R3A, HJV, NXPE3, CFL2, CAND2, CPEB3, SESN1, ANKRD39, DAPK2, DIS3L, CAB39, NR3C2, CACNA2D3, TMEM38A, MTUS1, RAF1, PDE4DIP, MYOM3, CLIC5, P2RY2, UBE2D4, ANO5, PDLIM3, MTMR10, HOMER2,
PATJ, COQ7, SOS2, TMEM38B, RRAGD, STAT5B, THRB, ANK1, ALDH1L1, ANKRD23, ITGB6, OSBPL11, OGDH, KALRN, ETFDH, HSDL2, AKAP1, NAA50, TNNT1, CLTCL1, SLC49A4, KLHL41, KIAA0408, SLC25A12, FBXO34,
ANKRD40, PARVB, SLC9A2, TACC2, PPM1A, PTPN3, SATB1, USO1, SCN4A, ART3, ACSS1, TMLHE, C10orf71, NOP9, ACAT1, PHKA1, CNBP, RORC, RPP14, CA3, USP38, SIX4, KIF1C, ZBTB18, CUTC,
ZNF25, TRAK1, TSPAN7, PGM1, PLCL2, VWA8, MROH8, EEPD1, RETREG1, ARHGEF6, TRIM72, RPS6KA3, SLCO5A1, KLHL33, TCEA3, EYA4, SLC8A3, SLC2A5, CCDC43, SLN, KBTBD2, PHTF2, PFKFB1, BOLL, MYOZ3,
KCNS3, PHKG1, LGALSL, UBR3, MTMR3, UBE2G1, MPP7, BTBD1, B3GALNT2, ESR1, KPNA3, USP25, SIRT5, FBXL17, PAIP2B, JPH1, F8, KCNJ11, KCNA7, PPP3CC, ENAM, GHR, SLC2A4, PRKAR2A, NT5C1A,
RP11-766F14.2, NMNAT3, ASB4, ENO3, MSS51, COX10, UTP11, FYCO1, REV1, SLC36A2, PACSIN3, BIN1, SLC20A2, ADHFE1, GUF1, ENPP4, SLC7A2, GIMAP4, CPT1B, CRY2, PHKB, CLPX, OPTN, RMND5A, YIPF7,
ZBTB44, MIA2, CAP2, CASTOR3P, ALDH5A1, HSPA2, PADI2, XK, NUDT19, CD38, FBXO3, SAR1B, SVIL, EPHB1, AC013461.1, CLCN1, WWP1, GIMAP6, PPP1R3C, TMOD4, TRIM54, ACSS2, NR1D2, GFM1, PDE7A,
GKAP1, POLR3E, CAVIN4, APPL1, TARS3, PLCL1, C2orf68, PLCD4, TTLL11, USP24, TCAP, BCL2, VDAC3, MAPDA, MYL1, IPO13, NAA30, KLHL27, COBL, CNNM4, TBC1D4, PNPO, FAM13C, DUSP28, ATP8A1,
TNNI2, ECPAS, CAMK2B, ADSS1, CEP68, STYXL2, PRKAA2, DPP8, CHCHD3, CLASP2, MYF6, NOS1, DCAF8, FAN1, RET, HLF, DEPTOR, PEBP4, RYR1, AOPEP, DYM, DUSP29, RBL1, MBP, NDRG2
